PFOCR Pathway Figure Associations 2023
Organism: Homo sapiens
Source: Harmonizome

PMC3123201__F1: ALAD, KLHL27, MET
  Plastidial isoprenoid biosynthesis pathway detailing the level of co-expression that PSY shares with individual interrelated isoprenoid biosynthesis pathway genes (Pathway Figure Optical Character Recognition, )
PMC2570545__F2: BAD, EGFR, MTOR, PC, PDK1
  EGFR signalling pathway in lipid rafts (Pathway Figure Optical Character Recognition, )
PMC2839169__F1: EGFR, MAPK1, MTOR, PTEN
  Simplified illustration of the epidermal growth factor receptor (EGFR) pathway with the RAS/MAPK and PIK3CA/PTEN cascades (Pathway Figure Optical Character Recognition, )
PMC1359062__F1: EGF, EGFR, STAT6, TGFA
  Ciliated cell differentiation into goblet cells requires 2 signals (Pathway Figure Optical Character Recognition, )
PMC2779759__F7: JUNB, TIMP3, TNF
  Schematic model illustrating how Jun proteins regulate the TIMP-3, TACE, and TNFA pathway: Jun proteins transcriptionally activate TIMP-3 expression, which is responsible for TACE inhibition (Pathway Figure Optical Character Recognition, )
PMC3031055__F3: DERL1, ERP44, GRP, PDIA2
  TFM-C-induced alteration to IL-12p40 chaperone interactions (Pathway Figure Optical Character Recognition, )
PMC3032410__F7: APC, CARD11, CD28, TRA, TRAF6
  Dynamic Distribution of CARD11 at the Immunological Synapse is Regulated by the Inhibitory Kinesin GAKIN (Pathway Figure Optical Character Recognition, )
PMC2745153__F2: EGF, ILK, STAT3
  Multi-Target Approaches in Colon Cancer Chemoprevention Based on Systems Biology of Tumor Cell-Signaling (Pathway Figure Optical Character Recognition, )
PMC3196377__F6: ATM, MDM2, RGS6
  Regulator of G Protein Signaling 6 (RGS6) Mediates Doxorubicin-induced ATM and p53 Activation by a Reactive Oxygen Species (ROS)-dependent Mechanism (Pathway Figure Optical Character Recognition, )
PMC3002356__F6: BAD, BAX, BID, FADD
  Proposed model of GS-mediated apoptosis in HNSCC cells (Pathway Figure Optical Character Recognition, )
PMC2932783__F1: MTOR, PTEN, XIAP
  Targeting of signaling pathways by arsenic trioxide in chronic lymphocytic leukemia cells (Pathway Figure Optical Character Recognition, )
PMC1090600__F5: BCL3, REL, RELB
  Illustration of the Rel/NFKB pathway (Pathway Figure Optical Character Recognition, )
PMC2966110__F8: GAA, GABARAP, GABARAPL1, STBD1
  Stbd1 participation in glycogen metabolism and Stbd1 structure (Pathway Figure Optical Character Recognition, )
PMC2613456__F9: CCL22, IL21, IL6
  TLR9 regulates the mycobacteria-elicited pulmonary granulomatous immune response in mice through DC-derived Notch ligand delta-like 4 (Pathway Figure Optical Character Recognition, )
PMC2586899__F4: IRS1, MTOR, TSC1, TSC2
  The involvement of TNFAlpha-mediated signaling pathways in insulin resistance (Pathway Figure Optical Character Recognition, )
PMC2910246__F8: JAK1, JAK2, STAT1
  Induction of indoleamine 2,3-dioxygenase by interferon-gamma in human lens epithelial cells: Apoptosis through the formation of 3-hydroxykynurenine (Pathway Figure Optical Character Recognition, )
PMC3183072__F6: DKK1, FZD1, LRP5
  Activation of Wnt5/Calmodulin Signalling Pathway. (Pathway Figure Optical Character Recognition, )
PMC2698768__F9: CD28, GSK3B, PDK1
  Model of CD28 signaling pathways initiated by the distal and proximal motifs (Pathway Figure Optical Character Recognition, )
PMC3241422__F10: LRG1, MID2, ROM1
  Control of Rho1 activity through the cell cycle (Pathway Figure Optical Character Recognition, )
PMC2593566__F3: IRF9, JAK1, STAT1, STAT2
  JAK/STAT signaling pathway and SARS-CoV (Pathway Figure Optical Character Recognition, )
PMC2627520__F2: CHPF, CHSY1, CHSY3, CS
  Biosynthesis of Natural and Hyperelongated Chondroitin Sulfate Glycosaminoglycans: New Insights into an Elusive Process (Pathway Figure Optical Character Recognition, )
PMC2813229__F4: ACADM, NDUFS3, PML, PROX1
  Pathway analysis result showing 18 differentially expressed proteins following 50% PH can be sorted into the c-myc pathway (Pathway Figure Optical Character Recognition, )
PMC2869400__F9: CDKN1A, GFI1, MYC
  A model of Gfi-1-mediated repression of CDKN1A and other Miz-1 target genes (Pathway Figure Optical Character Recognition, )
PMC1413672__F6: ILK, MTOR, PTEN
  Activation of PI3K signaling by PV (Pathway Figure Optical Character Recognition, )
PMC3046919__F7: CCN2, SMAD2, SMAD3, SMAD4
  Proposed model of the process of A20 (Pathway Figure Optical Character Recognition, )
PMC2766052__F8: IRF3, IRF7, MAVS, TBK1, TRAF3
  The E3 Ubiquitin Ligase Triad3A Negatively Regulates the RIG-I/MAVS Signaling Pathway by Targeting TRAF3 for Degradation (Pathway Figure Optical Character Recognition, )
PMC2128044__F12: IFNG, SOCS1, STAT1
  Hierarchical representation of the JAK-STAT pathway with SOCS1 subsystem as a coordinator (Pathway Figure Optical Character Recognition, )
PMC2844640__F1: SMAD2, SMAD3, SMAD4, SMAD7, TGFBR1
  Role of Radiation-induced TGF-beta Signaling in Cancer Therapy (Pathway Figure Optical Character Recognition, )
PMC3089989__F2: ATF1, MAPKAPK2, MAPKAPK3, MAX, TIFA, TRAF2
  Gene expression pattern of the P38 MAPK signaling pathway (Pathway Figure Optical Character Recognition, )
PMC1483149__F1: FAS, MTOR, PC
  Glucose transport and sensing in the maintenance of glucose homeostasis and metabolic harmony (Pathway Figure Optical Character Recognition, )
